Organism: Caenorhabditis elegans
Source: WormEnrichr library GO Biological Process AutoRIF Predicted zscore
Set type: genes predicted for the term from their co-expression with genes already linked to it

Genes (200):
lpr-2, F20D6.8, pde-1, F21D12.3, H10E21.5, ZC581.9, gar-2, ztf-17, ubc-8, bug-1, zfp-1, kin-29, gnrr-4, C14A4.12, atln-2, kcc-2, ceh-18, syx-2, lgc-39, sipa-1, trp-2, daf-5, lec-3, marc-5, klp-4,
mef-2, pghm-1, unc-49, nep-26, lin-14, fmil-1, trk-1, ida-1, hlh-30, egl-10, scd-2, cdka-1, tom-1, gem-1, saeg-1, unc-16, pef-1, tpa-1, unc-2, unc-13, tbc-8, dmsr-1, tyra-3, nhr-88, arcp-1,
twk-17, unc-94, nrx-1, unc-53, scrm-1, nep-11, gpa-7, tps-1, T28D6.5, npr-28, snt-4, rskn-2, aexr-3, hda-4, lite-1, shk-1, M02E1.1, F32B5.6, F32B5.7, C44H9.5, akap-1, unc-80, unc-18, unc-79, egl-4,
camt-1, gbb-1, lev-10, nkb-1, dop-5, nrsn-1, B0546.3, pde-4, dgk-5, jip-1, slo-2, tax-6, Y54G2A.11, aat-5, unc-73, glt-4, nca-2, ilcr-1, T01E8.1, mgl-2, ist-1, frpr-5, mpz-1, DH11.5, T28B11.1,
tig-2, unc-36, dkf-2, unc-103, rpy-1, C26D10.6, ptl-1, ipla-2, jnk-1, cest-26, fbxl-1, unc-43, egl-8, clh-2, clip-1, Y43F8C.3, igeg-1, nhr-120, abts-3, kin-1, zfh-2, M60.4, olrn-1, unc-14, nlp-99,
rgs-6, K02A6.3, unc-7, lim-9, hif-1, madf-9, pde-3, Y54G2A.26, clp-4, unc-11, rbf-1, Y71G10AR.4, mfsd-6, qui-1, cab-1, K05F1.6, nfki-1, T07F12.4, nhr-3, unc-9, daf-4, F28C1.3, vhp-1, hlh-11, fbxa-24,
aakg-4, seb-3, ncs-2, crim-1, M03C11.1, unc-58, nhr-6, msa-1, R02F11.2, lin-59, nlp-14, dyn-1, cpna-5, T12A7.2, sbt-1, plc-1, nhx-4, K03A11.5, kcnl-1, kin-2, unk-1, ccch-1, azin-1, xbx-5, sma-9,
aex-3, nlp-8, exc-7, pdfr-1, unc-10, F46G10.2, nssp-70, ncx-4, pitp-1, pkc-1, dlk-1, gfrl-1, amt-3, dop-2, nhr-45, ZK470.2, ckr-2, F10E7.9, tub-2, gpcp-1, cebp-1, nhr-126, exp-2, dmsr-8, eat-6

Gene list: membrane lipid metabolic process (GO:0006643)
